# Hdac4 (histone deacetylase 4)

Organism: Mus musculus
Source: ChIP-Atlas target genes
Method: ChIP-seq peaks within 1 kb of the transcription start site, averaged over public experiments; at most 1,000 genes are listed

Genes ranked by mean peak score (698):
Hlf, Tcf3, Ano8, Arl6ip5, Lrba, Hs6st1, Eapp, H2bc6, H1f4, Uvssa, Knstrn, Yap1, Tex14, Noc2l, Klhl17, H1f2, Slc39a11, Ctbp1, Sdk1, H1f3, Slc25a29, Zfp335, Slc25a23, Tada1, Ankle2,
Josd1, H2bc1, H2ac1, H3c6, Gtpbp3, Rdm1, Polr2e, Nfyb, H2bc12, H2ac12, Ptges2, Nelfa, Ptrhd1, Cenpo, H3c2, Midn, H3c3, Mapkapk5, H4c1, H3c1, Rac1, H2ac10, Clip2, H2bc11, H2ac11,
Kat6b, Otub2, Cxxc1, H4c3, H3c15, H3c14, H2ac19, H2ac18, H2bc24, H2bc23, H2ac24, H2ac23, Psmd12, H2bc13, H2ac13, Tkt, Daxx, H4c17, H2bc4, H2ac6, H2bc22, H2ac22, H3c7, Eed, Maneal,
H2bc21, H2bc15, H2ac21, H2ac20, H2ac15, Zfp661, Mrps5, Cbfb, H2bc9, H4c18, H4c11, Cdk1, Nme6, Actr10, H1f5, H3c4, H3c13, H2bc18, H3c10, H3c11, Dync1li2, H2bc14, H4c4, Rpl34-ps1, Rpl34,
Irgq, H2bc7, H2ac7, Gtf3c6, Slc43a2, H3c8, Asmt, Ndst1, H2ax, Myh9, H4c9, Ndufa10, Rps29, Rps27a, Clhc1, Polr3f, Dzank1, H2bc3, Suds3, H2bc8, H2ac8, Exd2, H2ac4, Ncln, H4c14,
Tsn, Poldip3, Gtf3c4, Ddx31, Trap1, Vdac2, Rpl21, Rfx2, Proser1, Nhlrc3, Rbm39, Hspa9, Grcc10, Eri1, H4c2, H4c12, Psmg2, Cep76, Rabl2, Caprin1, Slc2a3, Lamp2, Zranb2, Ube2i, Eftud2,
Dnaaf19, Dctn1, Supv3l1, Rps12, Ipo13, Dux, Tbck, Aimp1, Rps19, H4c8, Taf9, Rad17, Ak6, H4c6, Rbbp6, Rab7, Mllt6, Rbbp5, Selenof, Hs2st1, Srsf2, Mfsd11, Sart3, Iscu, Sspn,
Srd5a1, Nsun2, H2ac25, Skp1, Cdc42, Trim26, Gorab, Rps23, Ufm1, Hadhb, Hadha, Vars1, D17H6S56E-5, Alyref2, Rps10, Slc35b1, Tsnax, Ddx39b, Lyrm4, Fars2, Thap4, Atg4b, Lrr1, Rpl35a, Iqcg,
Top2b, Gtf2a1, Chd8, Cnot3, Ash2l, Tm9sf1, Denr, Scrib, Rbks, Babam2, Bag6, Pdap1, Bud31, Inafm2, Hif1a, Gadd45gip1, Fam3c, Hdgfl3, Rexo1, Adnp, Pin4, Pi4kb, H1f0, Ctnna3, Ndc80,
Stam, Dph6, Cdk12, Nup85, Exosc5, Bckdha, Gosr2, Gse1, Tomm20, Pcbd2, Kri1, Sumf2, Dapk3, Wdr77, Cnpy2, Atp5pb, Nabp1, Golga5, Cct4, Kat6a, Arl4a, Phf14, Coxfa4, Impdh1, Tmem43,
Chchd4, Polr2a, Zfp672, Sh3bp5l, Akap11, Tbc1d22b, Bhlhe40, Kmt2e, Haspin, Cnih1, Usp1, Mrps7, Gga3, Alg8, Blcap, Jmjd1c, Vti1b, Rgcc, Psmd1, Maco1, Ttc8, Gnb1, Slc39a13, Ndc1, Tmem230,
Ptgfrn, Taok1, Tti2, Usp53, Mrpl9, Oasl1, Mrpl11, 2410002F23Rik, Ipo8, Ppp4r3b, Ubr3, Atf7ip, Gcn1, Spg11, Rapgef6, Polg2, Stam2, Ap3m1, Adk, Cish, Eif4a1, Rhog, Dcp1a, Rsbn1, Prepl,
Camkmt, Ube2v1, Urod, Hectd3, Gatm, Sfi1, Cox7a2l, Nol10, Pih1d1, Aldh16a1, Snapc5, H3f3b, Actr3, Tm7sf3, Zranb1, Tmed1, Scd2, Atp5f1e, Unkl, Eci1, Upf2, Rpn1, Eif2s3x, Cactin, Nfyc,
Khdrbs1, Sfr1, Ddx5, Cep95, Mrpl44, Egln3, Hnrnpa2b1, Fam107b, Cbx3, Gadd45g, Rps28, Ndufa7, Alkbh5, Ywhab, Clec2d, Sde2, Ice1, Vmn2r4, Dgkz, Dennd1a, Ccno, Gpcpd1, BC029722, Hjurp, A730008H23Rik,
Zfp738, Il7r, Atl2, Errfi1, Zc3h10, Il2rb, Tmem134, Hnrnpr, Aip, Mga, Uckl1, Ccnf, Secisbp2, Taf6, Cnpy4, Kcnn4, Qrich1, Slc29a1, Xpnpep3, Uspl1, St13, Sgk3, Arid1a, Grap2, Cox20,
Sesn2, Rraga, Tnfaip3, Rgs1, Puf60, Mrpl39, Tob2, Haus6, Nfat5, Ikzf4, Slc25a4, Lsm14a, Spsb1, Gm13285, Mapk6, Ddhd2, Zbtb2, Gad2, Myl12a, Gm13279, Gm13278, Jak3, Trim25, Gm13275, Mrs2,
Cdc73, Arid3b, Aebp2, Ddx20, Stx12, Noc4l, Vcf1, Ddx51, Mtnap1, Nat10, Matr3, B3galt4, Prkag1, Kctd5, Rps3a1, Mettl4, Polr3e, Caap1, Pwp2, Reep4, Ggnbp2, Faap100, Ccdc43, Dnaaf10, Pno1,
Fadd, Xtbd1, Arih1, Maz, Ikzf5, Eloa, Cd2ap, Acadsb, Taf4, Atxn7l3, Lrp6, Impdh2, Mllt10, Axin2, Rnf187, Eif4h, H1f1, Srcap, Snrnp27, Entpd5, Bbof1, H4f16, Zfp280d, Yod1, Urgcp,
Il21, Ccdc181, Dck, Ppp1r10, Mrps18b, Cdc5l, Anapc5, Rab3gap2, Il2ra, Gngt2, Abi3, Zc3h12c, Prr5l, Nrf1, Ssbp2, Ddah2, Cenpu, Stx4a, Smc2, Nvl, Mllt1, Vegfa, Scamp3, Dnaja1, Irf4,
Dnal4, Psmd5, Nudt1, Wsb1, Ttc39c, Tbc1d13, Pcbp1, Gm13272, G3bp2, Dnajb5, Vps33a, Selenot, Scfd1, Rasa1, Lonp2, Nup205, Psmb2, Faf1, Cdkn1a, Ppp2cb, Crlf3, Arhgap10, Ccnt1, Zfp91, Ptpn4,
Lpxn, Ints2, Tpm3, Rpl22, Rassf5, Ambra1, Wiz, U2af1, Rgl2, Polr2m, Pdcd6ip, Ldlrad4, Sec24a, Arpc2, 2300009A05Rik, Mrpl12, Klrc2, Eif3b, Ube2d3, Ctnnb1, Cd28, Atg5, Ube2g1, Xpo5, Srsf7,
Polh, Irf8, Tmem65, Amz2, Tnfrsf8, Mpc2, Dpm2, Dcaf6, Cox18, Rft1, Kif23, Ctdsp1, Trip4, Trim59, Sf3b3, Cog4, Hspa4, Enc1, Traf5, Tlk2, Pam16, Drg1, Yars1, S100pbp, Lmnb1,
Armh3, Paip2, Hnrnpf, Tfrc, Pnrc1, Fnip1, Tes, Cpd, Zfp959, Txnl4a, Tcte3, Il21r, Dynlt2a2, Ermardl1, Dynlt2a3, Naa12, Slc35a3, Gm21190, Ulk2, Gm13287, Ermard, Ermardl2, Siah1a, Jpt2, Rora,
Anapc7, Eif4a3l1, BC048403, Inpp1, Dnm1l, Psen1, Ccser2, Exoc2, Wdr27, 1600012H06Rik, Get4, Tmbim4, Taco1, Erlec1, Asb3, Znhit1, Plod3, Mtrr, Fastkd3, Kdm1a, Golga7, Apobec3, Trmt10c, Nfkb2, Zcrb1,
Pphln1, Uba2, Tet3, BC004004, Tm2d2, Adam9, Abhd18, Parl, Prmt7, Amdhd2, Fubp1, Dnajb4, Ankrd13c, Neil3, Gadd45b, Btbd8, Iqgap2, Exoc3, Gm13286, Ubb, Cpsf1, Ireb2, Hexim1, Chmp2a, Gm13290,
Gm13289, Habp4, Eps15, Eif5, Zfp513, Timm44, Rmi1, Hnrnpk, Gm13288, Ciz1, Zfp119a, Atp6v0b, Diaph1, Dhps, Katnbl1, Cdc37l1, Pgam5, Atp5mg, Ppm1h, Mpp7, Sf3b4, Ddi2, Srsf10, Pts, Gpx1,
Prdm11, Nup188, Dolk, Rc3h2, Rab33b, Exd1, Chp1, Bcl2l1, Igtp, Isy1, Stxbp4, Cox11, Chsy1, Osgep, Orc5, Apex1, Nfkbia, Phf11b, Ep400, Dpy19l4, Suclg1, Glce, Zfp729a, Mapk14, Dnai4,
Rasa2, Mier1, Irf9, Gale, Haus1, Atp5f1a, Socs1, Mthfsl, Vmp1, Ptrh2, Gclm, Gbp6, Exosc8, Alg5, Gmip, Snx5, Mgme1, Klrc3, Dnm3, Rrm2, Ano6, Snx15, Cldn2
